ZNF626 (zinc finger protein 626)
Homo sapiens, ChEA3 tissue library, pancreas

Content: genes co-expressed with the factor in samples of this tissue

Co-expressed genes (300):
ZNF708, ZNF826P, ZNF43, ZNF91, ZNF568, ZNF676, MTMR9, RPL23AP87, RC3H1, EGFEM1P, ZNF208, ZNF85, SREK1IP1, ZNF141, ZNF430, ZNF682, ZNF595, PRDM5, EBAG9, ZNF737, ZNF253, RFX6, ZNF678, DTWD2, ZNF681,
WDR17, C9orf85, ZNF721, DUSP19, CC2D2A, ZNF660, STPG2, RP11-722G7.1, EFCAB10, CTAGE14P, ESRRG, ACSM6, SLC25A51, DICER1, PDE7B, ADAM3A, ZNF728, CTD-3018O17.6, ZNF880, RP11-373E16.1, RP11-255H23.2, PALM2AKAP2, ZNF461, KLHL28, ETFDH,
RPL29P33, RORB, SLC9C1, MTCYBP14, GHR, MSTN, TRDMT1, GGTLC2, SLAIN1, CHD9, CCDC172, ZNF100, METTL15, RP11-420A21.1, SNX27, TMED11P, ARMH4, ZC3H10, RP13-346H10.2, ADAM7, RPL21P109, BMS1P17, LARP1P1, ATP5PBP1, RP11-117N2.2,
MED28, ZNF638, HIGD1AP14, NPAP1, AL356289.1, CYCSP23, RPL21P43, USH2A, RGPD4, LRRC36, ANKRD46, FAXC, RP4-814D15.1, AC013474.4, RP11-10G15.4, PTTG1P1, TRMO, RP11-62E14.2, CTC-250P20.1, OR10AE1P, ZNF33A, RP3-472M2.2, RNASE8, RP11-182N22.7, FNIP1,
PTPN4, RPL21P47, TMEM232, WNK3, CTB-50E14.5, FCF1P5, ST13P10, RP3-399J4.1, ZNF799, RALGAPA1, CNTN3, ZNF675, ZNF479, BEND3P2, PDXDC2P, RP11-203L2.3, C6orf163, ZNF429, CTB-88F18.2, CTD-2015H6.2, FBLN7, YBX1P3, SRSF12, PIGPP2, ZNF735,
GPATCH11P1, AC013429.4, SPATA7, ZFRP1, RPL21P106, CTD-2119L1.1, RPS4XP18, RP11-225N10.3, RP11-101E19.8, PIGPP3, RP11-47G4.1, CCSER1, BTBD10P2, ZNF725P, RP11-760D2.4, RP5-933K21.2, RP1-281H8.3, SLC25A6P3, RP11-10F11.2, IL2, SLC25A15P2, RP11-1082L8.1, RP1-319M7.2, RP11-959F10.5, RP11-791G16.4,
RP11-58H15.3, ZNF736P6Y, RPL21P126, SPHAR, RP11-361A23.2, CTD-2285G11.1, RP11-953B20.2, RPL21P129, RP5-1053E7.3, RP11-32B5.2, RP11-57B24.2, RP11-162I7.2, SPATA2P1, RPL23AP31, ELK2BP, ZNF736P5Y, FKBP4P6, UBE2CP1, ZFP14, CYCSP38, FGD4, RP11-804M7.1, RP11-112N19.1, TTLL2, RP11-293D9.2,
RP5-837M10.1, RP11-317B3.2, RP11-341D18.6, RHBG, RPL23AP78, RPL3P11, PCDH17, NIFKP2, RP11-88E18.1, ST13P16, ZNF583, RP11-484L7.1, RP11-760D2.13, MTND1P32, NOVA1, RNF180, RAP1BP2, CHCHD3P3, THUMPD1, TTC23L, MAPK6P2, MTND2P32, HNRNPA1P5, RP11-56H16.1, ENPP7P12,
LRRC74B, UBN2, RP4-607J2.1, RP11-665C16.1, CNOT7P2, SLC10A1, VDAC2P1, HNRNPA1P66, FAM8A3P, ZNF625, PIK3C2A, TBC1D19, VPS26AP1, PLCB1, CTB-1I21.2, QRSL1P3, BBIP1, RPL23AP50, RP11-58A17.2, KRASP1, RPL21P103, TMEM200C, ZNF197, GPR137C, BNIP3P25,
ELAVL4, RP1-101G11.2, SMARCE1P2, RPS7P15, ZNF677, ADGRE4P, AC073610.5, KLHL2P1, ADH5P3, RP11-274J15.2, AC010412.1, AC022405.1, RP1-102G20.4, RP11-536C10.1, ST13P15, RP11-136C24.1, RP11-73M18.11, SAMD7, ZNF273, TPT1P14, ST13P13, LINS1, RSU1P2, AC002519.6, RP11-214J9.1,
ADH5P2, TUT4, FAM220BP, METTL15P3, GLULP4, CLIC1P1, RPS6KA6, CTD-2272G21.2, RP11-813P10.2, RPL21P66, RP11-557F20.2, RP11-680E19.1, POU4F2, HNRNPA1P7, POM121L14P, GAPDHP76, PPHLN1, RPL21P75, CTB-50L17.14, MACROD2, KATNAL1, NIFKP6, PRELID3BP10, AC092835.2, NYAP2,
STX17, RP11-569A2.2, TSPAN2, ZNF679, RP11-175B9.3, CTAGE15, RP11-430C7.2, SESN1, ZNF92, RNF8, DSCR8, SAMD15, RP11-629O4.1, SPATA31G1, CTD-2122P11.1, ZNF813, RP11-81H14.3, RP11-177C12.4, RAP1BP3, RP4-792G4.3, MMAA, CTD-2244C20.1, NCOA2, SF3A3P1, RP11-372K20.1
